Organism: Danio rerio
Source: ZFIN single-gene phenotypes, by affected structure or process
Aspect: biological process

Genes whose perturbation gives this phenotype (1):
- setdb2 (SET domain bifurcated histone lysine methyltransferase 2): (decreased occurrence) WT + MO1-setdb2 ZDB-PUB-110128-11

Phenotype: peptidyl-lysine trimethylation
The methylation of peptidyl-lysine to form peptidyl-N6,N6,N6-trimethyl-L-lysine.
Identifier: GO:0018023
Parent terms: is a peptidyl-lysine methylation
